Organism: Mus musculus
Source: TFLink, small- and large-scale evidence (part 3 of 4)

Targets, continued:
Mib1, Mib2, Mical1, Mical2, Micall1, Micos10, Micos13, Micu1, Micu2, Micu3, Mid1, Mid1ip1, Mideas, Midn, Mief1, Mief2, Mien1, Mier1, Mier2, Mier3, Mif, Mif4gd, Miga1, Miga2, Miip,
Mims1, Mims2, Minar1, Mindy1, Mindy2, Mindy3, Mindy4, Mink1, Minpp1, Mios, Mipep, Mipol1, Mis12, Mis18a, Mis18bp1, Misp3, Mitd1, Mitf, Mix23, Mixl1, Mki67, Mkks, Mkln1, Mknk1, Mknk2,
Mkrn1, Mkrn2, Mkrn3, Mks1, Mkx, Mlec, Mlf1, Mlf2, Mlh1, Mlh3, Mlip, Mlkl, Mllt1, Mllt10, Mllt11, Mllt3, Mllt6, Mlst8, Mlx, Mlxip, Mlxipl, Mlycd, Mmaa, Mmab, Mmachc,
Mmadhc, Mmd, Mmd2, Mme, Mmgt1, Mmgt2, Mmp11, Mmp14, Mmp15, Mmp16, Mmp17, Mmp2, Mmp23, Mmp25, Mmp28, Mmp9, Mms19, Mms22l, Mmut, Mn1, Mnat1, Mnd1, Mndal, Mnmip1, Mns1,
Mnt, Mnx1, Moap1, Mob1a, Mob1b, Mob3a, Mob3b, Mob3c, Mob4, Mobp, Mocos, Mocs1, Mocs2, Mocs3, Mog, Mogat1, Mogs, Mok, Mon1a, Mon1b, Mon2, Morc1, Morc2a, Morc3, Morc4,
Morf4l1, Morf4l2, Morn1, Morn2, Morn4, Morn5, Mosmo, Mospd2, Mospd3, Mov10, Mov10l1, Moxd1, Mpc1, Mpc2, Mpdu1, Mpdz, Mpg, Mphosph10, Mphosph6, Mphosph8, Mphosph9, Mpi, Mplkip, Mpnd, Mpo,
Mpp1, Mpp2, Mpp3, Mpped2, Mprip, Mpst, Mpv17, Mpv17l, Mpv17l2, Mpz, Mpzl1, Mpzl3, Mrap2, Mras, Mrc2, Mre11a, Mreg, Mrfap1, Mrgbp, Mrgprf, Mrgprg, Mri1, Mrm1, Mrm2, Mrm3,
Mrnip, Mro, Mroh1, Mroh5, Mroh6, Mroh7, Mroh8, Mrpl1, Mrpl10, Mrpl11, Mrpl12, Mrpl13, Mrpl14, Mrpl15, Mrpl16, Mrpl17, Mrpl18, Mrpl19, Mrpl2, Mrpl20, Mrpl21, Mrpl22, Mrpl23, Mrpl24, Mrpl27,
Mrpl28, Mrpl3, Mrpl30, Mrpl32, Mrpl33, Mrpl34, Mrpl35, Mrpl36, Mrpl37, Mrpl38, Mrpl39, Mrpl4, Mrpl40, Mrpl41, Mrpl42, Mrpl43, Mrpl44, Mrpl45, Mrpl46, Mrpl47, Mrpl48, Mrpl49, Mrpl50, Mrpl51, Mrpl52,
Mrpl53, Mrpl54, Mrpl55, Mrpl57, Mrpl58, Mrpl9, Mrps10, Mrps11, Mrps12, Mrps14, Mrps15, Mrps16, Mrps17, Mrps18a, Mrps18b, Mrps18c, Mrps2, Mrps21, Mrps22, Mrps23, Mrps24, Mrps25, Mrps26, Mrps27, Mrps28,
Mrps30, Mrps31, Mrps33, Mrps34, Mrps35, Mrps5, Mrps6, Mrps7, Mrps9, Mrrf, Mrs2, Mrtfa, Mrtfb, Mrto4, Msantd2, Msantd3, Msc, Msh2, Msh3, Msh4, Msh5, Msh6, Msi1, Msi2, Msl1,
Msl2, Msl3, Msl3l2, Msmo1, Msn, Msrb2, Msrb3, Mst1, Mst1r, Msto1, Msx1, Msx3, Mt-Cyb, Mt1, Mt2, Mt3, Mta1, Mta2, Mta3, Mtap, Mtarc2, Mtbp, Mtch1, Mtch2, Mtcl1,
Mtcl2, Mtcl3, Mtco2, Mtcp1, Mtdh, Mterf1a, Mterf1b, Mterf2, Mterf3, Mterf4, Mtf1, Mtf2, Mtfmt, Mtfp1, Mtfr1, Mtfr1l, Mtfr2, Mtg1, Mtg2, Mthfd1, Mthfd1l, Mthfd2, Mthfd2l, Mthfr, Mthfsd,
Mtif2, Mtif3, Mtln, Mtm1, Mtmr1, Mtmr10, Mtmr11, Mtmr12, Mtmr14, Mtmr2, Mtmr3, Mtmr4, Mtmr6, Mtmr7, Mtmr9, Mtnap1, Mtnd1, Mtnd2, Mtnd3, Mtnd4, Mtnd4l, Mtnd5, Mtnd6, Mtnr1a, Mto1,
Mtor, Mtpap, Mtpn, Mtr, Mtres1, Mtrex, Mtrf1, Mtrf1l, Mtrr, Mtss1, Mtss2, Mttp, Mturn, Mtus1, Mtus2, Mtx1, Mtx2, Mtx3, Muc1, Mucl3, Mul1, Mus81, Mutyh, Mvb12a, Mvb12b,
Mvd, Mvk, Mvp, Mx2, Mxd1, Mxd3, Mxd4, Mxi1, Mxra7, Mxra8, Myadm, Myadml2, Myb, Mybbp1a, Mybl2, Mybpc2, Myc, Mycbp, Mycbp2, Mycl, Mycn, Myd88, Mydgf, Myef2, Myg1,
Myh10, Myh11, Myh14, Myh7b, Myh9, Myl12a, Myl12b, Myl2, Myl4, Myl6, Myl6b, Myl7, Myl9, Mylip, Mylk, Mylpf, Mymx, Mynn, Myo10, Myo15a, Myo18a, Myo19, Myo1b, Myo1c, Myo1d,
Myo1e, Myo1g, Myo1h, Myo3a, Myo5a, Myo6, Myo7a, Myo9a, Myo9b, Myocd, Myorg, Mypop, Myrf, Myrip, Mysm1, Myt1l, Myzap, Mzf1, Mzt1, Mzt2, N4bp1, N4bp2, N4bp2l1, N4bp2l2, N4bp3,
Naa10, Naa11, Naa12, Naa15, Naa16, Naa20, Naa30, Naa35, Naa38, Naa40, Naa50, Naa60, Naaa, Nab1, Nab2, Nabp1, Nabp2, Nacc1, Nacc2, Nadk, Nadk2, Nadsyn1, Nae1, Naf1, Naga,
Nagk, Naglu, Nagpa, Nags, Naif1, Nalcn, Nampt, Nanog, Nanos1, Nanp, Nans, Nap1l1, Nap1l2, Nap1l4, Nap1l5, Napa, Napepld, Napg, Naprt, Narf, Nars1, Nars2, Nasp, Nat10, Nat14,
Nat8f1, Nat8f4, Nat8l, Nat9, Natd1, Nav1, Nav2, Naxd, Naxe, Nbas, Nbdy, Nbea, Nbeal1, Nbeal2, Nbl1, Nbn, Nbr1, Ncald, Ncam1, Ncam2, Ncapd2, Ncapg, Ncapg2, Ncaph, Ncaph2,
Ncbp1, Ncbp2, Ncbp2as2, Ncbp3, Ncdn, Nceh1, Ncf1, Ncf2, Ncf4, Nck1, Nck2, Nckap1, Nckap5l, Nckipsd, Ncln, Ncmap, Ncoa1, Ncoa2, Ncoa4, Ncoa5, Ncoa6, Ncoa7, Ncor2, Ncstn, Ndc1,
Ndc80, Nde1, Ndel1, Ndfip1, Ndfip2, Ndn, Ndnf, Ndor1, Ndrg1, Ndrg2, Ndrg3, Ndrg4, Ndufa1, Ndufa10, Ndufa11, Ndufa12, Ndufa13, Ndufa2, Ndufa3, Ndufa5, Ndufa6, Ndufa7, Ndufa8, Ndufa9, Ndufab1,
Ndufaf1, Ndufaf2, Ndufaf3, Ndufaf4, Ndufaf5, Ndufaf6, Ndufaf7, Ndufaf8, Ndufb10, Ndufb11, Ndufb2, Ndufb3, Ndufb5, Ndufb6, Ndufb7, Ndufb8, Ndufb9, Ndufc1, Ndufc2, Ndufs1, Ndufs2, Ndufs3, Ndufs4, Ndufs5, Ndufs6,
Ndufs7, Ndufs8, Ndufv1, Ndufv2, Ndufv3, Neb, Nebl, Necab1, Necab2, Necab3, Necap1, Necap2, Nectin1, Nectin2, Nectin3, Nedd1, Nedd4, Nedd4l, Nedd8, Nedd9, Nefh, Nefl, Nefm, Negr1, Neil1,
Neil2, Neil3, Nek1, Nek11, Nek2, Nek3, Nek4, Nek5, Nek6, Nek9, Nelfa, Nelfb, Nelfcd, Nelfe, Nell1, Nell2, Nemf, Nemp1, Nemp2, Nes, Net1, Neu1, Neu3, Neurl1a, Neurl1b,
Neurl2, Neurl4, Neurod1, Neurod4, Neurog1, Neurog3, Nexmif, Nexn, Nf1, Nf2, Nfasc, Nfat5, Nfatc2, Nfatc2ip, Nfatc3, Nfatc4, Nfe2l1, Nfe2l2, Nfe2l3, Nfia, Nfib, Nfic, Nfil3, Nfix, Nfkb1,
Nfkb2, Nfkbia, Nfkbib, Nfkbid, Nfkbie, Nfkbil1, Nfkbiz, Nfrkb, Nfs1, Nfu1, Nfx1, Nfxl1, Nfya, Nfyb, Nfyc, Ngb, Ngdn, Ngef, Ngf, Ngly1, Ngrn, Nhej1, Nherf1, Nherf2, Nhlrc1,
Nhlrc2, Nhlrc3, Nhp2, Nhs, Nhsl1, Nhsl2, Niban1, Niban2, Niban3, Nicn1, Nicol1, Nid1, Nid2, Nif3l1, Nifk, Nim1k, Nin, Ninj1, Ninj2, Ninl, Nip7, Nipa2, Nipal1, Nipal2, Nipal3,
Nipal4, Nipbl, Nipsnap1, Nipsnap2, Nipsnap3b, Nisch, Nit1, Nit2, Nkain1, Nkain4, Nkap, Nkapd1, Nkapl, Nkd1, Nkd2, Nkiras1, Nkiras2, Nkpd1, Nkrf, Nktr, Nkx1-2, Nkx2-2, Nkx2-9, Nkx3-1, Nle1,
Nlgn1, Nlgn2, Nlgn3, Nlk, Nln, Nlrx1, Nmb, Nmbr, Nmd3, Nme1, Nme2, Nme3, Nme4, Nme5, Nme6, Nme7, Nme8, Nme9, Nmnat1, Nmnat2, Nmnat3, Nmral1, Nmrk1, Nmt1, Nmt2,
Nnat, Nnmt, Nnt, Noa1, Noazfp, Nob1, Noc2l, Noc3l, Noc4l, Noct, Nod1, Nod2, Nodal, Nog, Nol10, Nol11, Nol12, Nol3, Nol4, Nol4l, Nol6, Nol7, Nol8, Nol9, Nolc1,
Nom1, Nomo1, Nono, Nop10, Nop14, Nop16, Nop2, Nop53, Nop56, Nop58, Nop9, Nopchap1, Nos1, Nos1ap, Nosip, Notch1, Notch4, Notum, Nova1, Nox4, Noxa1, Noxo1, Npas1, Npas2, Npat,
Npb, Npc1, Npc2, Npcd, Npdc1, Npepl1, Npepps, Npff, Npffr1, Npffr2, Nphp1, Nphp3, Nphp4, Nphs1, Npl, Nploc4, Npm1, Npm3, Npnt, Nppb, Nppc, Npr1, Npr3, Nprl2, Nprl3,
Nptn, Nptx2, Nptxr, Npy2r, Npy4r, Nqo1, Nqo2, Nr1d1, Nr1d2, Nr1h2, Nr1h3, Nr2c1, Nr2c2, Nr2c2ap, Nr2f2, Nr2f6, Nr3c2, Nr4a1, Nr4a2, Nr4a3, Nr5a2, Nr6a1, Nradd, Nras, Nrbf2,
Nrbp1, Nrbp2, Nrcam, Nrdc, Nrde2, Nrep, Nrf1, Nrg1, Nrg2, Nrg4, Nrip1, Nrip2, Nrip3, Nrm, Nrn1l, Nrp1, Nrp2, Nrros, Nrtn, Nrxn1, Nrxn2, Nrxn3, Nsa2, Nsd1, Nsd2,
Nsd3, Nsdhl, Nsf, Nsfl1c, Nsg1, Nsg2, Nsl1, Nsmaf, Nsmce1, Nsmce2, Nsmce3, Nsmce4a, Nsmf, Nsrp1, Nsun2, Nsun3, Nsun4, Nsun5, Nsun6, Nt5c, Nt5c1a, Nt5c2, Nt5c3, Nt5c3b, Nt5dc1,
Nt5dc3, Nt5e, Nt5el, Nt5m, Ntan1, Ntaq1, Ntf3, Ntf5, Nthl1, Ntm, Ntmt1, Ntn1, Ntn3, Ntn4, Ntn5, Ntng1, Ntng2, Ntpcr, Ntrk2, Nuak1, Nuak2, Nub1, Nubp1, Nubp2, Nucb1,
Nucb2, Nucks1, Nucleolin, Nudc, Nudcd1, Nudcd2, Nudt1, Nudt12, Nudt13, Nudt14, Nudt16, Nudt16l1, Nudt17, Nudt18, Nudt19, Nudt2, Nudt21, Nudt3, Nudt4, Nudt5, Nudt6, Nudt7, Nudt8, Nudt9, Nuf2,
Nufip1, Nufip2, Nuggc, Numa1, Numb, Numbl, Nup107, Nup133, Nup153, Nup155, Nup188, Nup205, Nup210, Nup210l, Nup214, Nup35, Nup37, Nup42, Nup43, Nup50, Nup54, Nup58, Nup62cl, Nup85, Nup88,
Nup93, Nupr1, Nupr2, Nus1, Nusap1, Nutf2, Nvl, Nwd1, Nxf1, Nxn, Nxpe3, Nxph1, Nxph2, Nxph3, Nxph4, Nxt1, Nxt2, Nyap1, Nyap2, Nynrin, Oacyl, Oaf, Oard1, Oas1a, Oas1b,
Oas1c, Oas1g, Oas1h, Oasl2, Oaz1, Oaz2, Obi1, Obsl1, Ocel1, Ociad1, Ocln, Ocrl, Odad1, Odad3, Odad4, Odc1, Odf2, Odf2l, Odr4, Ofd1, Oga, Ogdh, Ogdhl, Ogfod1, Ogfod2,
Ogfr, Ogfrl1, Ogg1, Ogt, Oip5, Ola1, Olfm1, Olfm2, Olfm3, Olfml2a, Olfml2b, Olfml3, Olig2, Oma1, Omg, Onecut1, Ooep, Opa1, Opa3, Ophn1, Oplah, Opn1sw, Opn3, Oprd1, Oprk1,
Oprm1, Optc, Optn, Or10a5, Or10q1, Or13p8, Or1e30, Or1m1, Or2h2, Or2t43, Or3a1, Or4a66, Or4c112, Or4c125, Or4x6, Or51f1d, Or52n4, Or5l13, Or5p76, Or5p80, Or5p81, Or6c5c, Or8b41, Or9i16, Orai1,
Orai2, Orai3, Orc1, Orc2, Orc3, Orc4, Orc5, Orc6, Ormdl1, Ormdl2, Ormdl3, Os9, Osbp, Osbp2, Osbpl10, Osbpl11, Osbpl1a, Osbpl2, Osbpl3, Osbpl5, Osbpl6, Osbpl7, Osbpl8, Osbpl9, Oscp1,
Oser1, Osgep, Osgepl1, Osgin1, Osgin2, Osr2, Ost4, Ostc, Ostf1, Ostm1, Otop1, Otop2, Otos, Otub1, Otub2, Otud1, Otud3, Otud4, Otud5, Otud6b, Otud7a, Otud7b, Otulin, Otulinl, Otx1,
Ovca2, Ovol1, Ovol2, Oxa1l, Oxct1, Oxct2a, Oxct2b, Oxld1, Oxnad1, Oxr1, Oxsm, Oxsr1, Oxtr, P2rx2, P2rx4, P2rx5, P2rx6, P2rx7, P2ry1, P2ry12, P2ry2, P2ry6, P3h1, P3h3, P3h4,
P4ha1, P4ha2, P4ha3, P4hb, P4htm, Pa2g4, Pabir1, Pabir2, Pabpc1, Pabpc1l, Pabpc4, Pabpc5, Pabpc6, Pabpn1, Pacc1, Pacrg, Pacrgl, Pacs1, Pacs2, Pacsin1, Pacsin2, Pacsin3, Padi2, Padi4, Paf1,
Pafah1b1, Pafah1b2, Pafah1b3, Pafah2, Pag1, Pagr1a, Pagr1b, Paics, Paip1, Paip2, Paip2b, Pak1, Pak1ip1, Pak2, Pak3, Pak4, Pak5, Pak6, Pakap, Palb2, Pald1, Palld, Palm, Palm3, Palmd,
Pals1, Pals2, Pam, Pam16, Pamr1, Pan2, Pan3, Pank1, Pank2, Pank3, Pank4, Panx1, Panx2, Paox, Papola, Papolb, Papolg, Papss1, Paqr3, Paqr4, Paqr5, Paqr6, Paqr7, Paqr8, Paqr9,
Pard3, Pard3b, Pard6a, Pard6b, Pard6g, Parg, Park7, Parl, Parm1, Parp11, Parp12, Parp16, Parp2, Parp3, Parp4, Parp6, Parp8, Parp9, Parpbp, Pars2, Parva, Parvb, Pask, Pate2, Patj,
Patl1, Patl2, Patz1, Pawr, Pax1, Pax2, Pax5, Pax6, Pax7, Pax9, Paxbp1, Paxip1, Paxx, Pbdc1, Pbk, Pbld1, Pbld2, Pbrm1, Pbx1, Pbx2, Pbx3, Pbx4, Pbxip1, Pcbd1, Pcbd2,
Pcbp1, Pcbp2, Pcbp3, Pcbp4, Pcca, Pccb, Pcdh1, Pcdh10, Pcdh11x, Pcdh17, Pcdh18, Pcdh8, Pcdh9, Pcdha11, Pcdha3, Pcdha5, Pcdha7, Pcdhac1, Pcdhb11, Pcdhb14, Pcdhb16, Pcdhb22, Pcdhb3, Pcdhb8, Pcdhga1,
Pcdhga10, Pcdhga11, Pcdhga2, Pcdhga4, Pcdhga5, Pcdhga6, Pcdhga7, Pcdhga8, Pcdhga9, Pcdhgb1, Pcdhgb5, Pcdhgb7, Pcdhgc3, Pcdhgc4, Pcdhgc5, Pced1a, Pced1b, Pcf11, Pcgf1, Pcgf2, Pcgf3, Pcgf5, Pcgf6, Pcid2, Pcif1,
Pck2, Pclaf, Pclo, Pcm1, Pcmt1, Pcmtd1, Pcmtd2, Pcna, Pcnp, Pcnt, Pcnx1, Pcnx2, Pcnx3, Pcnx4, Pcolce, Pcolce2, Pcp4l1, Pcsk2, Pcsk4, Pcsk5, Pcsk6, Pcsk7, Pcsk9, Pctp, Pcx,
Pcyox1, Pcyox1l, Pcyt1a, Pcyt1b, Pcyt2, Pdap1, Pdcd10, Pdcd11, Pdcd2, Pdcd2l, Pdcd4, Pdcd5, Pdcd6, Pdcd6ip, Pdcd7, Pdcl, Pdcl3, Pde10a, Pde11a, Pde12, Pde1b, Pde1c, Pde3b, Pde4a, Pde4b,
Pde4c, Pde4d, Pde4dip, Pde5a, Pde6d, Pde7a, Pde7b, Pde8a, Pde8b, Pde9a, Pdf, Pdgfa, Pdgfb, Pdgfc, Pdgfd, Pdgfra, Pdgfrb, Pdha1, Pdhb, Pdhx, Pdia3, Pdia4, Pdia5, Pdia6, Pdik1l,
Pdk1, Pdk2, Pdk3, Pdk4, Pdlim1, Pdlim2, Pdlim3, Pdlim4, Pdlim5, Pdlim7, Pdp1, Pdp2, Pdpk1, Pdpn, Pdpr, Pdrg1, Pds5a, Pds5b, Pdss1, Pdss2, Pdxdc1, Pdxp, Pdyn, Pdzd11, Pdzd2,
Pdzd7, Pdzd8, Pdzd9, Pdzk1, Pdzrn3, Pea15a, Peak1, Pear1, Pebp1, Pecam1, Pecr, Peds1, Pef1, Peg10, Peg12, Peg3, Peli1, Peli2, Peli3, Pelo, Pelp1, Pemt, Penk, Pepd, Pepf,
Per1, Per2, Per3, Perp, Pes1, Pet100, Pet117, Pex1, Pex10, Pex11a, Pex11b, Pex11g, Pex12, Pex13, Pex14, Pex16, Pex19, Pex26, Pex3, Pex5, Pex5l, Pex6, Pex7, Pfas, Pfdn1,
Pfdn2, Pfdn4, Pfdn5, Pfdn6, Pfkfb2, Pfkfb3, Pfkfb4, Pfkl, Pfkp, Pfn1, Pfn2, Pfn3, Pfn4, Pgam1, Pgam2, Pgam5, Pgap1, Pgap2, Pgap3, Pgbd1, Pgbd5, Pgd, Pgghg, Pggt1b, Pgk1,
Pgls, Pglyrp1, Pgm2, Pgm2l1, Pgm3, Pgm5, Pgp, Pgpep1, Pgpep1l, Pgrmc1, Pgrmc2, Pgs1, Phactr1, Phactr2, Phactr3, Phactr4, Phax, Phb1, Phb2, Phc2, Phc3, Pheta1, Pheta2, Phf1, Phf10,
Phf11, Phf12, Phf13, Phf14, Phf19, Phf2, Phf20, Phf20l1, Phf21a, Phf21b, Phf23, Phf24, Phf3, Phf5a, Phf6, Phf7, Phf8, Phip, Phka1, Phka2, Phkb, Phkg1, Phkg2, Phlda1, Phlda2,
Phlda3, Phldb1, Phldb2, Phldb3, Phlpp1, Phlpp2, Phospho1, Phospho2, Phox2a, Phpt1, Phrf1, Phtf1, Phtf2, Phyh, Phyhip, Phyhipl, Phykpl, Pi4ka, Pi4kb, Pianp, Pias1, Pias2, Pias3, Pias4, Picalm,
Pick1, Pid1, Pidd1, Pierce2, Piezo1, Piezo2, Pif1, Piga, Pigb, Pigc, Pigf, Pigg, Pigk, Pigl, Pigm, Pign, Pigo, Pigp, Pigq, Pigs, Pigt, Pigu, Pigv, Pigw, Pigx,
Pigyl, Pigz, Pih1d1, Pih1d2, Pik3ap1, Pik3c2a, Pik3c2b, Pik3c3, Pik3ca, Pik3cb, Pik3cd, Pik3ip1, Pik3r1, Pik3r2, Pik3r3, Pik3r4, Pik3r5, Pikfyve, Pim2, Pim3, Pimreg, Pin1, Pin4, Pink1, Pinlyp,
Pinx1, Pip4k2a, Pip4k2b, Pip4k2c, Pip4p1, Pip4p2, Pip5k1a, Pip5k1b, Pip5k1c, Pip5kl1, Pipox, Pir, Pisd, Pithd1, Pitpna, Pitpnb, Pitpnc1, Pitpnm1, Pitpnm2, Pitpnm3, Pitrm1, Pitx1, Pitx2, Pitx3, Piwil2,
Piwil4, Pja2, Pjvk, Pkd1, Pkd1l2, Pkd2, Pkd2l2, Pkdcc, Pkdrej, Pkia, Pkib, Pkig, Pklr, Pkm, Pkmyt1, Pkn1, Pkn2, Pkn3, Pknox1, Pknox2, Pkp1, Pkp2, Pkp3, Pkp4, Pla2g10,
Pla2g12a, Pla2g15, Pla2g1b, Pla2g2c, Pla2g4a, Pla2g4e, Pla2g5, Pla2g6, Pla2g7, Pla2r1, Plaa, Plaat1, Plaat3, Plaat5, Plac8, Plag1, Plagl1, Plagl2, Plat, Plaur, Plbd1, Plbd2, Plcb1, Plcb2, Plcb3,
Plcb4, Plcd1, Plcd3, Plcd4, Plce1, Plcg1, Plch1, Plch2, Plcl1, Plcl2, Plcxd1, Plcxd2, Pld1, Pld2, Pld3, Pld4, Pld5, Pld6, Plec, Plekha1, Plekha2, Plekha3, Plekha4, Plekha5, Plekha6,
Plekha7, Plekha8, Plekhb1, Plekhb2, Plekhd1, Plekhf1, Plekhf2, Plekhg1, Plekhg2, Plekhg3, Plekhg4, Plekhg5, Plekhh1, Plekhh2, Plekhh3, Plekhj1, Plekhm1, Plekhm2, Plekhm3, Plekho1, Plekho2, Plgrkt, Plin2, Plin3, Plin4,
Plin5, Plk1, Plk2, Plk3, Plk4, Plk5, Pllp, Plod1, Plod2, Plod3, Plp2, Plpbp, Plpp2, Plpp3, Plpp4, Plpp5, Plpp7, Plppr2, Plppr3, Plppr4, Plrg1, Pls1, Pls3, Plscr1, Plscr3,
Pltp, Plxdc1, Plxdc2, Plxna1, Plxna2, Plxna3, Plxna4, Plxnb1, Plxnb2, Plxnc1, Pm20d1, Pm20d2, Pmaip1, Pmel, Pmepa1, Pmf1, Pml, Pmm1, Pmm2, Pmp22, Pmpca, Pmpcb, Pms1, Pms2, Pmvk,
Pnck, Pnisr, Pnkd, Pnkp, Pnldc1, Pnma1, Pnma2, Pnma8a, Pnmt, Pnn, Pno1, Pnp, Pnpla2, Pnpla3, Pnpla6, Pnpla7, Pnpla8, Pnpo, Pnpt1, Pnrc1, Pnrc2, Poc1a, Poc1b, Poc5, Podn,
Podnl1, Podxl, Podxl2, Pofut1, Pofut2, Pofut4, Pogk, Poglut1, Poglut2, Poglut3, Pogz, Pola1, Pola2, Polb, Pold1, Pold2, Pold3, Pold4, Poldip2, Poldip3, Pole, Pole2, Pole3, Pole4, Polg,
Polg2, Polh, Poli, Polk, Poll, Polm, Poln, Polq, Polr1a, Polr1b, Polr1c, Polr1d, Polr1e, Polr1f, Polr1g, Polr1h, Polr1has, Polr2a, Polr2b, Polr2c, Polr2d, Polr2e, Polr2f, Polr2g, Polr2h,
Polr2i, Polr2j, Polr2k, Polr2l, Polr2m, Polr3a, Polr3b, Polr3c, Polr3d, Polr3e, Polr3f, Polr3g, Polr3gl, Polr3h, Polr3k, Polrmt, Pom121, Pom121l2, Pomgnt1, Pomk, Pomp, Pomt1, Pomt2, Pon2, Pon3,
Pop1, Pop4, Pop5, Pop7, Popdc1, Popdc3, Por, Porcn, Pot1a, Pot1b, Pou2af3, Pou2f1, Pou2f2, Pou3f2, Pou4f1, Pou4f2, Pou4f3, Pou5f1, Pou6f1, Pou6f2, Ppa1, Ppa2, Ppan, Ppara, Ppard,
Ppargc1b, Ppat, Ppcdc, Ppcs, Ppdpf, Ppef2, Ppfia1, Ppfia2, Ppfia3, Ppfibp1, Ppfibp2, Pphln1, Ppia, Ppib, Ppic, Ppid, Ppie, Ppif, Ppig, Ppih, Ppil1, Ppil2, Ppil3, Ppil4, Ppil6,
Ppip5k1, Ppip5k2, Ppl, Ppm1a, Ppm1b, Ppm1d, Ppm1e, Ppm1f, Ppm1g, Ppm1h, Ppm1j, Ppm1k, Ppm1l, Ppm1m, Ppme1, Ppox, Ppp1ca, Ppp1cb, Ppp1cc, Ppp1r10, Ppp1r11, Ppp1r12a, Ppp1r12b, Ppp1r12c, Ppp1r13b,
Ppp1r13l, Ppp1r14a, Ppp1r14b, Ppp1r15a, Ppp1r15b, Ppp1r16a, Ppp1r16b, Ppp1r18, Ppp1r1a, Ppp1r2, Ppp1r21, Ppp1r26, Ppp1r35, Ppp1r36, Ppp1r36dn, Ppp1r37, Ppp1r3b, Ppp1r3c, Ppp1r3d, Ppp1r3e, Ppp1r3f, Ppp1r3g, Ppp1r42, Ppp1r7, Ppp1r8,
Ppp1r9a, Ppp1r9b, Ppp2ca, Ppp2cb, Ppp2r1a, Ppp2r1b, Ppp2r2a, Ppp2r2b, Ppp2r2c, Ppp2r2d, Ppp2r3a, Ppp2r3c, Ppp2r3d, Ppp2r5a, Ppp2r5b, Ppp2r5c, Ppp2r5d, Ppp2r5e, Ppp3ca, Ppp3cb, Ppp3cc, Ppp3r1, Ppp4c, Ppp4r1, Ppp4r2,
Ppp4r3a, Ppp4r3b, Ppp5c, Ppp6c, Ppp6r1, Ppp6r3, Pprc1, Ppt1, Ppt2, Pptc7, Ppwd1, Pqbp1, Pradc1, Praf2, Prag1, Pram1, Pramel1, Pramel12, Prc1, Prcc, Prcd, Prcp, Prdm1, Prdm10, Prdm11,
Prdm14, Prdm15, Prdm16, Prdm2, Prdm4, Prdm5, Prdm6, Prdm9, Prdx1, Prdx2, Prdx3, Prdx4, Prdx5, Prdx6, Preb, Prelid1, Prelid2, Prelid3a, Prelid3b, Prep, Prepl, Prex1, Prex2, Prickle1, Prickle2,
Prickle4, Prim1, Prim2, Prima1, Primpol, Prkaa1, Prkaa2, Prkab1, Prkaca, Prkacb, Prkag1, Prkag2, Prkag3, Prkar1a, Prkar1b, Prkar2a, Prkar2b, Prkca, Prkcb, Prkcd, Prkce, Prkcg, Prkci, Prkcq, Prkcsh,
Prkcz, Prkd2, Prkd3, Prkdc, Prkg1, Prkg2, Prkn, Prkra, Prkrip1, Prkx, Prl4a1, Prlhr, Prlr, Prm2, Prmt2, Prmt3, Prmt5, Prmt6, Prmt7, Prmt8, Prmt9, Prn, Prnd, Prnp, Prob1,
Proca1, Procr, Prodh, Prok2, Prokr2, Prom2, Prop1, Prorp, Prorsd1, Pros1, Proser1, Proser2, Proser3, Prox1, Prox2, Prpf18, Prpf19, Prpf3, Prpf31, Prpf38a, Prpf38b, Prpf39, Prpf4, Prpf40a, Prpf40b,
Prpf4b, Prpf6, Prpf8, Prps1, Prps1l3, Prps2, Prpsap1, Prpsap2, Prr11, Prr12, Prr13, Prr14, Prr14l, Prr15l, Prr16, Prr18, Prr19, Prr23a1, Prr23a2, Prr23a3, Prr3, Prr36, Prr5, Prr5l, Prr7,
Prrc1, Prrc2a, Prrc2b, Prrc2c, Prrg2, Prrg3, Prrg4, Prrt1b, Prrt2, Prrt3, Prrt4, Prrx2, Prss16, Prss23, Prss32, Prss35, Prss36, Prss41, Prss42, Prss44, Prss48, Prss50, Prtn3, Prune1, Prune2,
Prx, Prxl2a, Prxl2b, Psap, Psat1, Psd, Psd2, Psd3, Psd4, Psen1, Psen2, Psenen, Psg16, Psip1, Pskh1, Psma1, Psma2, Psma3, Psma4, Psma5, Psma6, Psma7, Psma8, Psmb1, Psmb2,
Psmb3, Psmb4, Psmb5, Psmb6, Psmb7, Psmb8, Psmb9, Psmc1, Psmc2, Psmc3, Psmc3ip, Psmc4, Psmc5, Psmc6, Psmd1, Psmd10, Psmd11, Psmd12, Psmd13, Psmd14, Psmd2, Psmd3, Psmd4, Psmd5, Psmd6,
Psmd7, Psmd8, Psmd9, Psme1, Psme2, Psme3, Psme3ip1, Psme4, Psmf1, Psmg1, Psmg2, Psmg3, Psmg4, Psors1c2, Pspc1, Psph, Pspn, Psrc1, Pstk, Pstpip1, Pstpip2, Ptbp1, Ptbp2, Ptbp3, Ptcd1,
Ptcd2, Ptcd3, Ptch1, Ptch2, Ptchd3, Ptdss2, Pten, Pter, Ptger1, Ptger3, Ptger4, Ptges, Ptges2, Ptges3, Ptges3l, Ptgfrn, Ptgis, Ptgr2, Ptgr3, Ptgs2, Pth1r, Pth2r, Ptk2, Ptk2b, Ptk7,
Ptma, Ptms, Ptn, Ptov1, Ptp4a1, Ptp4a2, Ptp4a3, Ptpa, Ptpdc1, Ptpn1, Ptpn11, Ptpn12, Ptpn13, Ptpn14, Ptpn18, Ptpn21, Ptpn23, Ptpn3, Ptpn4, Ptpn5, Ptpn6, Ptpn9, Ptpra, Ptprb, Ptprcap,
Ptprd, Ptpre, Ptprf, Ptprg, Ptprj, Ptprk, Ptprm, Ptprn2, Ptprr, Ptprs, Ptprt, Ptpru, Ptprz1, Ptrh1, Ptrh2, Ptrhd1, Pttg1, Pttg1ip, Puf60, Pum1, Pum2, Pum3, Pura, Purb, Purg,
Pus1, Pus10, Pus3, Pus7, Pus7l, Pusl1, Pvalb, Pvr, Pwp1, Pwp2, Pwwp2a, Pwwp2b, Pwwp3a, Pwwp3b, Pxdc1, Pxdn, Pxk, Pxmp2, Pxmp4, Pxn, Pxylp1, Pycard, Pycr1, Pycr2, Pygb,
Pygl, Pygo1, Pygo2, Pym1, Pyroxd1, Pyroxd2, Pyurf, Qars1, Qdpr, Qki, Qng1, Qpctl, Qprt, Qrfprl, Qrich1, Qrich2, Qrsl1, Qser1, Qsox1, Qtgal, Qtman, Qtrt1, Qtrt2, R3hcc1, R3hcc1l,
R3hdm1, R3hdm2, Rab10, Rab11a, Rab11b, Rab11fip1, Rab11fip2, Rab11fip3, Rab11fip4, Rab11fip5, Rab12, Rab13, Rab14, Rab15, Rab17, Rab18, Rab1a, Rab1b, Rab20, Rab21, Rab22a, Rab23, Rab24, Rab26, Rab27a,
Rab27b, Rab28, Rab29, Rab2a, Rab2b, Rab30, Rab31, Rab32, Rab33a, Rab33b, Rab34, Rab35, Rab36, Rab37, Rab38, Rab39a, Rab39b, Rab3a, Rab3b, Rab3c, Rab3d, Rab3gap1, Rab3gap2, Rab3il1, Rab3ip,
Rab40b, Rab40c, Rab42, Rab43, Rab4a, Rab4b, Rab5a, Rab5b, Rab5c, Rab5if, Rab6a, Rab6b, Rab7, Rab8a, Rab8b, Rab9, Rabac1, Rabep1, Rabep2, Rabepk, Rabgap1, Rabgap1l, Rabgef1, Rabggta, Rabggtb,
Rabif, Rabl2, Rabl3, Rabl6, Rac1, Rac3, Racgap1, Rack1, Rad1, Rad17, Rad21, Rad23a, Rad23b, Rad50, Rad51, Rad51ap1, Rad51ap2, Rad51b, Rad51c, Rad51d, Rad52, Rad54b, Rad54l, Rad54l2, Rad9a,
Rad9b, Radil, Rae1, Raet1e, Raf1, Rai1, Rai14, Rala, Ralb, Ralbp1, Ralgapa2, Ralgapb, Ralgds, Ralgps1, Ralgps2, Raly, Ramac, Ramacl, Ramp2, Ramp3, Ran, Ranbp1, Ranbp10, Ranbp17, Ranbp2,
Ranbp3, Ranbp6, Ranbp9, Rangap1, Rangrf, Rap1a, Rap1b, Rap1gap, Rap1gap2, Rap1gds1, Rap2a, Rap2c, Rapgef1, Rapgef2, Rapgef3, Rapgef4, Rapgef6, Rapgefl1, Raph1, Rara, Rarb, Rarg, Rars1, Rars2, Rasa1,
Rasa2, Rasa3, Rasa4, Rasal1, Rasal2, Rasal3, Rasd1, Rasd2, Rasef, Rasgef1a, Rasgef1b, Rasgef1c, Rasgrf1, Rasgrf2, Rasgrp1, Rasgrp2, Rasgrp3, Rasgrp4, Rasl10a, Rasl10b, Rasl11a, Rasl11b, Rasl2-9, Rassf1, Rassf10,
Rassf2, Rassf3, Rassf5, Rassf6, Rassf7, Rassf8, Rassf9, Raver1, Raver2, Rb1, Rb1cc1, Rbak, Rbbp4, Rbbp5, Rbbp6, Rbbp7, Rbbp8, Rbbp8nl, Rbbp9, Rbck1, Rbfa, Rbfox2, Rbfox3, Rbis, Rbks,
Rbl1, Rbl2, Rbm10, Rbm11, Rbm12, Rbm12b1, Rbm12b2, Rbm14, Rbm15, Rbm15b, Rbm17, Rbm18, Rbm19, Rbm20, Rbm22, Rbm24, Rbm25, Rbm26, Rbm27, Rbm3, Rbm33, Rbm34, Rbm38, Rbm39, Rbm4,
Rbm41, Rbm42, Rbm43, Rbm44, Rbm45, Rbm46, Rbm47, Rbm48, Rbm4b, Rbm5, Rbm6, Rbm7, Rbm8a, Rbms1, Rbms2, Rbms3, Rbmx, Rbmx2, Rbmxl1, Rbmxl2, Rbp4, Rbpj, Rbpjl, Rbpms, Rbpms2,
Rbsn, Rbx1, Rc3h1, Rc3h2, Rcan1, Rcan2, Rcan3, Rcbtb1, Rcbtb2, Rcc1, Rcc1l, Rcc2, Rccd1, Rce1, Rchy1, Rcl1, Rcn1, Rcn2, Rcn3, Rcor1, Rcor2, Rcor3, Rcsd1, Rdh10, Rdh11,
Rdh13, Rdh14, Rdh5, Rdm1, Rec114, Rec8, Recql, Recql4, Recql5, Reep2, Reep3, Reep4, Reep5, Reep6, Rela, Relb, Relch, Rell1, Rell2, Reln, Relt, Renbp, Repin1, Reps1, Reps2,
Rer1, Rere, Rerg, Resf1, Rest, Retreg1, Retreg2, Retreg3, Retsat, Rev1, Rev3l, Rex1bd, Rexo1, Rexo2, Rexo4, Rexo5, Rfc1, Rfc2, Rfc3, Rfc4, Rfc5, Rfesd, Rffl, Rfk, Rflna,
Rflnb, Rfng, Rft1, Rftn1, Rfwd3, Rfx1, Rfx2, Rfx3, Rfx4, Rfx5, Rfx6, Rfx7, Rfx8, Rfxank, Rfxap, Rgcc, Rgl1, Rgl2, Rgma, Rgmb, Rgp1, Rgs10, Rgs11, Rgs12, Rgs14,
Rgs16, Rgs17, Rgs18, Rgs19, Rgs2, Rgs20, Rgs22, Rgs3, Rgs5, Rgs6, Rgs7, Rgs8, Rgs9, Rgs9bp, Rhbdd1, Rhbdd2, Rhbdd3, Rhbdf1, Rhbdf2, Rhbdl1, Rhbdl2, Rhbdl3, Rhbg, Rhcg, Rhd,
Rheb, Rhebl1, Rhno1, Rhoa, Rhob, Rhobtb1, Rhobtb2, Rhobtb3, Rhoc, Rhod, Rhof, Rhog, Rhoq, Rhot1, Rhot2, Rhou, Rhov, Rhpn1, Rhpn2, Ribc1, Ribc2, Ric1, Ric3, Ric8a, Ric8b,
Rictor, Rida, Rif1, Rigi, Riiad1, Rilp, Rilpl1, Rilpl2, Rimbp2, Rimkla, Rimklb, Rims1, Rims2, Rims3, Rims4, Rin1, Rin2, Rin3, Ring1, Rint1, Riok1, Riok2, Riok3, Riox1, Riox2,
Ripk1, Ripk2, Ripk4, Ripor1, Ripor2, Ripply1, Ripply2, Ripply3, Rit1, Rita1, Rlbp1, Rlf, Rlim, Rln1, Rln3, Rmc1, Rmdn1, Rmdn2, Rmdn3, Rmi1, Rmi2, Rmnd1, Rmnd5a, Rmnd5b, Rmp64,
Rnase4, Rnaseh1, Rnaseh2a, Rnaseh2b, Rnaseh2c, Rnasek, Rnasel, Rnaset2a, Rnaset2b, Rnd1, Rnd2, Rnd3, Rnf10, Rnf103, Rnf11, Rnf111, Rnf113a1, Rnf113a2, Rnf114, Rnf115, Rnf121, Rnf122, Rnf123, Rnf125, Rnf126,
Rnf128, Rnf13, Rnf130, Rnf135, Rnf138, Rnf139, Rnf14, Rnf141, Rnf144a, Rnf144b, Rnf145, Rnf146, Rnf149, Rnf151, Rnf152, Rnf157, Rnf166, Rnf167, Rnf168, Rnf169, Rnf17, Rnf170, Rnf181, Rnf182, Rnf185,
Rnf187, Rnf19a, Rnf19b, Rnf2, Rnf20, Rnf207, Rnf212, Rnf214, Rnf215, Rnf216, Rnf217, Rnf220, Rnf225, Rnf227, Rnf24, Rnf25, Rnf26, Rnf31, Rnf32, Rnf34, Rnf38, Rnf39, Rnf4, Rnf40, Rnf41,
Rnf43, Rnf44, Rnf5, Rnf6, Rnf7, Rnf7l, Rnf8, Rnft1, Rnft2, Rngtt, Rnh1, Rnls, Rnmt, Rnpc3, Rnpep, Rnpepl1, Rnps1, Ro60, Robo1, Robo2, Robo3, Rock1, Rock2, Rogdi, Rom1,
Romo1, Ropn1l, Ror1, Ror2, Rora, Rorc, Rp2, Rp9, Rpa1, Rpa3, Rpain, Rpap1, Rpap2, Rpap3, Rpe, Rpf1, Rpf2, Rpgr, Rpgrip1, Rpgrip1l, Rph3a, Rph3al, Rpia, Rpl10, Rpl10a,
Rpl10l, Rpl11, Rpl12, Rpl13, Rpl13a, Rpl14, Rpl15, Rpl18, Rpl18a, Rpl19, Rpl21, Rpl22, Rpl22l1, Rpl23, Rpl23a, Rpl24, Rpl26, Rpl27, Rpl27a, Rpl28, Rpl29, Rpl3, Rpl30, Rpl31, Rpl32,
Rpl34, Rpl35, Rpl35a, Rpl36, Rpl36a, Rpl37, Rpl37a, Rpl38, Rpl39, Rpl4, Rpl41, Rpl5, Rpl6, Rpl7, Rpl7a, Rpl7l1, Rpl8, Rpl9, Rpl9-ps1, Rplp0, Rplp1, Rplp2, Rpn1, Rpn2, Rpp14,
Rpp21, Rpp25l, Rpp30, Rpp38, Rprd1a, Rprd1b, Rprd2, Rprm, Rprml, Rps10, Rps11, Rps12, Rps13, Rps14, Rps15, Rps15a, Rps16, Rps17, Rps18, Rps18-ps6, Rps19, Rps19bp1, Rps2, Rps20, Rps21,
Rps23, Rps23rg1, Rps25, Rps26, Rps27, Rps27a, Rps27l, Rps28, Rps29, Rps3, Rps3a1, Rps4x, Rps5, Rps6, Rps6ka1, Rps6ka2, Rps6ka3, Rps6ka4, Rps6ka5, Rps6ka6, Rps6kb1, Rps6kb2, Rps6kc1, Rps6kl1, Rps7,
Rps8, Rps9, Rpsa, Rptor, Rpusd1, Rpusd2, Rpusd3, Rpusd4, Rraga, Rragb, Rragc, Rragd, Rras, Rrbp1, Rreb1, Rrh, Rrm1, Rrm2, Rrm2b, Rrn3, Rrp1, Rrp15, Rrp1b, Rrp36, Rrp7a,
Rrp8, Rrp9, Rrs1, Rsad1, Rsbn1, Rsbn1l, Rsf1, Rskr, Rsl1, Rsl1d1, Rsl24d1, Rsph1, Rsph10b, Rsph3a, Rsph3b, Rsph4a, Rsph6a, Rspo1, Rspo2, Rspo3, Rspo4, Rspry1, Rsrc1, Rsrc2, Rsrp1,
Rsu1, Rtca, Rtcb, Rtel1, Rtf2, Rtkn, Rtkn2, Rtl5, Rtl8b, Rtn1, Rtn2, Rtn3, Rtn4, Rtn4ip1, Rtn4r, Rtn4rl1, Rtn4rl2, Rtraf, Rubcn, Rubcnl, Rufy1, Rufy2, Rufy3, Rufy4, Rundc1,
Rundc3a, Rundc3b, Runx1t1, Runx2, Runx3, Rusc1, Rusc2, Rusf1, Ruvbl1, Ruvbl2, Rwdd1, Rwdd2a, Rwdd2b, Rwdd3, Rwdd4a, Rxfp2, Rxfp3, Rxra, Rxrb, Rxylt1, Rybp, Ryk, Ryr2, Ryr3, S100a1,
S100a10, S100a11, S100a13, S100a16, S100a3, S100a6, S100pbp, S1pr1, S1pr2, S1pr5, Saal1, Sack1b, Sack1d, Sack1e, Sack1f, Sack1g, Sack1h, Sacm1l, Sacs, Sae1, Safb, Safb2, Sag, Sall2, Sall3,
Sall4, Samd1, Samd10, Samd12, Samd14, Samd15, Samd4, Samd5, Samd8, Samhd1, Samm50, Samtor, Sanbr, Sap25, Sap30, Sap30bp, Sap30l, Sapcd1, Sapcd2, Sar1a, Sar1b, Saraf, Sarm1, Sarnp, Sars1,
Sars2, Sart1, Sart3, Sash1, Sass6, Sat1, Sat2, Satb1, Satb2, Sav1, Saxo1, Saxo2, Saxo6, Saysd1, Sbds, Sbf1, Sbf2, Sbk1, Sbk2, Sbno1, Sbno2, Sbp, Sbsn, Sbspon, Sc5d,
Scaf1, Scaf11, Scaf4, Scaf8, Scai, Scamp1, Scamp3, Scamp4, Scamp5, Scand1, Scap, Scara3, Scara5, Scarb1, Scarb2, Scd1, Scd2, Scel, Scfd1, Scfd2, Scg2, Scg3, Scg5, Scgb1c1, Scgb3a1,
Scgn, Schip1, Sclt1, Scly, Scmh1, Scml2, Scml4, Scn1b, Scn2a, Scn2b, Scn3b, Scn4b, Scn8a, Scn9a, Scnm1, Scnn1a, Scnn1g, Sco1, Sco2, Scp2, Scpep1, Scrib, Scrn1, Scrn2, Scrn3,
Scrt1, Scrt2, Sct, Scube1, Scube2, Scube3, Scyl2, Scyl3, Sdad1, Sdc1, Sdc2, Sdc3, Sdc4, Sdcbp, Sdccag8, Sde2, Sdf2, Sdf2l1, Sdf4, Sdha, Sdhaf2, Sdhaf3, Sdhaf4, Sdhb, Sdhc,
Sdhd, Sdk1, Sdk2, Sdr39u1, Sds, Sec11a, Sec11c, Sec13, Sec14l1, Sec14l2, Sec14l4, Sec14l5, Sec16a, Sec22a, Sec22b, Sec22c, Sec23a, Sec23b, Sec23ip, Sec24a, Sec24b, Sec24c, Sec24d, Sec31a, Sec31b,
Sec61a1, Sec61a2, Sec61b, Sec61g, Sec62, Secisbp2, Seh1l, Sel1l, Sel1l3, Selenbp1, Selenof, Selenoh, Selenoi, Selenok, Selenom, Selenon, Selenop, Selenos, Selenot, Selenov, Selenow, Selp, Sem1, Sema3a, Sema3b,
Sema3c, Sema3d, Sema3e, Sema3f, Sema3g, Sema4a, Sema4b, Sema4c, Sema4d, Sema4f, Sema4g, Sema5a, Sema5b, Sema6a, Sema6b, Sema6c, Sema6d, Sema7a, Senp1, Senp2, Senp3, Senp5, Senp6, Senp7, Senp8,
Sephs1, Sephs2, Sepsecs, Septin1, Septin10, Septin11, Septin2, Septin3, Septin4, Septin6, Septin7, Septin8, Septin9, Serac1, Serbp1, Serf1, Serf2, Sergef, Serhl, Serinc1, Serinc2, Serinc3, Serinc4, Serinc5, Serp1

Transcription factor: Med12 (mediator complex subunit 12)
